NSFL1C
Homo sapiens, miEAA, NPInter mature

microRNAs (11):
hsa-miR-1285-3p hsa-miR-130b-3p hsa-miR-146b-5p hsa-miR-185-3p hsa-miR-3128 hsa-miR-3151-5p hsa-miR-466 hsa-miR-519b-3p hsa-miR-519c-3p hsa-miR-612 hsa-miR-637
